Organism: Homo sapiens
Source: Harmonizome dataset DisGeNET Gene-Disease Associations
Set type: disease
Association: gene-disease associations curated from genetic association studies
Measurement: genetic association by data aggregation from genome-wide association and other genetic association studies

Genes (28):
- EGFR (epidermal growth factor receptor)
- NGF (nerve growth factor)
- PCSK2 (proprotein convertase subtilisin/kexin type 2)
- CCK (cholecystokinin)
- CHP1 (calcineurin like EF-hand protein 1)
- FLI1 (Fli-1 proto-oncogene, ETS transcription factor)
- NDRG1 (N-myc downstream regulated 1)
- FLT3LG (fms related receptor tyrosine kinase 3 ligand)
- FLT3 (fms related receptor tyrosine kinase 3)
- FLII (FLII actin remodeling protein)
- SRC (SRC proto-oncogene, non-receptor tyrosine kinase)
- NOSIP (nitric oxide synthase interacting protein)
- MELTF (melanotransferrin)
- LIF (LIF interleukin 6 family cytokine)
- UGCG (UDP-glucose ceramide glucosyltransferase)
- MYC (MYC proto-oncogene, bHLH transcription factor)
- NPY (neuropeptide Y)
- RHOV (ras homolog family member V)
- GCLC (glutamate-cysteine ligase catalytic subunit)
- ABCB1 (ATP binding cassette subfamily B member 1)
- HCRT (hypocretin neuropeptide precursor)
- NGFR (nerve growth factor receptor)
- NRG1 (neuregulin 1)
- FOXO1 (forkhead box O1)
- MCF2 (MCF.2 cell line derived transforming sequence)
- MYCN (MYCN proto-oncogene, bHLH transcription factor)
- CASP3 (caspase 3)
- EWSR1 (EWS RNA binding protein 1)

Gene set: Neuroepithelioma
Link: https://www.disgenet.org/browser/0/1/0/C4048305
